CMP-keto-3-deoxy-D-manno-octulosonic acid biosynthetic process
Macaca mulatta, Gene Ontology annotations

The chemical reactions and pathways resulting in the formation of CMP-keto-3-deoxy-D-manno-octulosonic acid, a substance composed of the acidic sugar 3-deoxy-D-manno-octulosonic acid in glycosidic linkage with cytidine monophosphate.

Identifier: GO:0033468
Synonyms: CMP-KDO biosynthesis; CMP-KDO biosynthetic process; CMP-keto-3-deoxy-D-manno-octulosonic acid anabolism; CMP-keto-3-deoxy-D-manno-octulosonic acid biosynthesis; CMP-keto-3-deoxy-D-manno-octulosonic acid formation; CMP-keto-3-deoxy-D-manno-octulosonic acid synthesis
Parent terms: is a nucleotide-sugar biosynthetic process
Aspect: biological process
Evidence codes: IEA electronic annotation

Genes annotated directly (1):
- CMAS (cytidine monophosphate N-acetylneuraminic acid synthetase): involved in, IEA
